# phosphoenolpyruvate carboxykinase (GTP) activity

Organism: Xenopus tropicalis
Source: Gene Ontology annotations
Aspect: molecular function
Evidence codes: IBA biological aspect of ancestor; IEA electronic annotation

Catalysis of the reaction: GTP + oxaloacetate = GDP + phosphoenolpyruvate + CO2.

Genes annotated directly (2):
- pck2 (phosphoenolpyruvate carboxykinase 2 (mitochondrial)): enables, IEA; IBA
- pck1 (phosphoenolpyruvate carboxykinase 1): enables, IEA; IBA

Identifier: GO:0004613
Synonyms: phosphoenolpyruvate carboxylase (GTP)
Parent terms: is a phosphoenolpyruvate carboxykinase activity
